clathrin light chain binding
Xenopus tropicalis, Gene Ontology annotations

Binding to a clathrin light chain.

Identifier: GO:0032051
Parent terms: is a clathrin binding
Aspect: molecular function
Evidence codes: IBA biological aspect of ancestor; IEA electronic annotation

Genes annotated directly (2):
- hip1 (huntingtin interacting protein 1): enables, IBA
- hip1r (huntingtin interacting protein 1 related): enables, IBA

Genes annotated directly: enables, IEA; IBA (4):
- cltc (clathrin, heavy chain (Hc))
- nsg2 (neuronal vesicle trafficking associated 2)
- cltcl1 (clathrin heavy chain like 1)
- nsg1 (neuronal vesicle trafficking associated 1)
